Disease: obesity due to congenital leptin deficiency
Species: Homo sapiens
Database: GenCC gene-disease validity submissions
Identifier: MONDO:0013991

Genes (1):
- LEP (leptin): definitive (autosomal recessive, Ambry Genetics); strong (autosomal recessive, Genomics England PanelApp); strong (autosomal recessive, Labcorp Genetics (formerly Invitae)) PMID:7984236 PMID:9202122; supportive (autosomal recessive, Orphanet) PMID:26567097; 1 more
